Set: Endopiriform nucleus, ventral part
Species: Mus musculus
Database: Enrichr library Allen Brain Atlas
Set type: genes expressed above or below the brain average in a brain structure
Resource: http://www.brain-map.org/

Up-regulated or higher (301):
A1cf, Abhd16a, Acmsd, Aco1, Acvr2a, Alkbh8, Ambra1, Angptl3, Ankrd16, Ankrd2, Ap2m1, Apom, Armc8, Armc9, Ascl2, Bnc1, Atad2b, Atg10, Atoh8, Atp6v1a, B4galnt3, Bcl2l2, Bdkrb2, Bmp3, Bmp4,
Bop1, Brd3, Brd7, Btf3l4, C10ORF35, C10ORF90, C12ORF71, C17ORF49, C4ORF33, C5ORF52, Cables1, Cacna1b, Camk2d, Casp3, Ccdc148, Ccdc39, Ccdc54, Cckbr, Cd68, Cdc37, Cdh4, Cenpt, Chek1, Cldn9, Clec1b,
Clk2, Cnih3, Commd10, Cox6b2, Cox7a2, Cpxcr1, Crat, Crispld2, Crtc2, Csf3r, Csrnp2, Cyb5b, Cyp8b1, Dab2ip, Des, Disc1, Dkk2, Dmc1, Dmtf1, Dnaja1, Dr1, Dus1l, Ebna1bp2, Edf1, Eef1e1,
Efhd2, Efl1, Efna1, Egfl8, Eloc, Ensa, Entpd1, Entpd6, Epha3, Epha7, Epm2a, Eps8l1, Erap1, Ern2, Erp27, F7, Fancg, Fat1, Fbf1, Fbxl21, Fbxl6, Fgd2, Fgd3, Fgf2, Fgr,
Filip1, Foxb1, Fsd2, Fstl3, Fyco1, Gabra2, Galk2, Garin5a, Glod4, Gmip, Golga7, Gpr85, Gps2, Grb7, Grpr, Gtpbp6, Helb, Hic1, Hif1a, Hip1, Hmbs, Hnmt, Hnrnpul2, Homer2, Hook1,
Hook2, Hspa1l, Ikbkb, Il20, Ilkap, Irx6, Itga2b, Kcng1, Elk1, Elk3, Kcnv2, Kif23, Klhl26, Krt23, L2hgdh, Lag3, Ldaf1, Lhfpl1, Lime1, Lmo7, Lpar3, Lrp3, Lrriq1, Lrrn4cl, Lsm12, Lypd1,
Mbtd1, Mc2r, Mdc1, Mdp1, Hgf, Mindy4, Mios, Mip, Mmrn2, MORC2, Mrps5, Mxd4, Mybph, Myo9b, Myof, Necab1, Negr1, Nkain2, Nmt2, Noc2l, Npffr2, Ntsr1, Nudt14, Ocrl, Odad3,
Opn1sw, Otof, Otulinl, Parp14, Pawr, Pcf11, Pcif1, Pcsk9, Pde4b, Pecr, Pex5, Pfkl, Pif1, Pla2g5, Plaur, Ccn3, Poc1a, Podnl1, Pold4, Ppm1m, Ppp1r9b, Prkci, Prkcsh, Rax, Prpf39,
Prph, Prr23a1, Pth2r, Ptprc, Ptprg, Ptrh2, Ptx3, Pyy, Qtrt1, Rab43, Rbm6, Rcan1, Rmnd1, Rnase6, Rnd3, Rnf138, Ror1, Rpusd1, Rrp12, Rsrc1, Runx3, Rybp, Samd4b, Scn11a, Sec16a,
Selplg, Serp2, Siglecg, Six1, Slc10a7, Slc17a4, Slc1a1, SLC22A24, Slc25a22, Slc35a4, Slc39a11, Slc52a2, Slc68a1, Slc9a4, Slitrk5, Snrnp27, Spryd4, Ssr3, St14, Syce3, Tacr1, Taf1a, Tafa2, Tarm1, TAS2R14,
Tas2r142-ps5, Tax1bp1, Tbx20, Tceal5, TCTE3, Polk, Tent5a, Tex10, Tfcp2, Tfdp1, Tfpt, Thra, Tmem11, Tmem138, Tmem236, Tmem247, Tnnt3, Tnr, Lcp1, Trim56, Trpc5, Txndc15, Ube2q1, Ubiad1, Uckl1,
Ucma, UGT1A3, UGT2B10, Usp1, Usp10, Usp46, Vkorc1l1, Vps37a, Wrap53, Wt1, Wtip, Xpo7, Zbtb2, Zc3h14, Zdhhc5, Zfp316, Zfp346, Zfp366, Zfp697, Zfp706, ZNF280B, ZNF395, ZNF446, ZNF623, ZNF777

Down-regulated or lower (300):
Crygn, Cst8, Mgp, Cyb5d1, Map3k14, Eras, Crebl2, Hyal4, Ctnnal1, Gsr, Tymp, Wbp2nl, Dnajc5b, Paqr8, Slc9a8, SLC22A25, Smarcd2, Nmral1, Ranbp6, C1ORF50, Or10q1, Or51s1, Tm9sf4, Sall4, Sdsl,
Glb1l, Acrv1, Cd3g, Mro, Cxxc4, Zkscan5, Il17rb, Coxfa4l2, Ufsp2, Wnt6, Cdr2l, Urod, Stk33, Pias3, Ndufa1, Pde6b, Pla1a, Rgs9bp, Pappa2, Oxa1l, Tpo, Nbas, Lrrc3c, Ppm1n, Slc25a15,
Grk4, Kcnh8, Srebf1, Upk3b, C16ORF52, ZNF804B, C16ORF13, Zfp608, Pdp2, Golgb1, Myh13, Hspg2, Trim68, Arhgef10l, Spic, Htr2b, Hadh, Tpcn2, Grhpr, Jam2, Lsm5, Vangl1, Smc1a, Tst, Cldn7,
Gjb6, Gngt1, Mapk15, Msto1, Frs3, Vwa5a, Glra1, Or4e2, C8ORF58, Hat1, Nr2e3, P2rx5, Hoxa10, Disp1, Scgn, Prdx1, Ppp4c, Prkra, Tspan8, Syt15, Cd55, Itgb1, Carmil1, Ubxn2a, Il5ra,
Carns1, Stk36, Nr1h2, Vsig10, Zscan5b, Prss41, Slc35f4, Ccnd3, Rassf4, Taok2, Mkrn3, Gp2, Enkur, Pld5, Adat2, Ankrd55, Cyp27a1, Il1r2, C6ORF120, Hadhb, Zfp579, Rc3h1, Rps17, Acadl, Aldh9a1,
OR3A3, Smc6, Serpinb7, Atp7a, Ppie, Sytl3, C2ORF88, Lrrc8c, Pals2, Tpra1, Fsip2, Uts2, Higd1a, Cdc26, Klk6, Ube2u, Dek, Enpep, Bcl6b, Kcne3, Gpr65, Icmt, Onecut1, Cebpg, STRA13,
Hormad1, Kntc1, Myf5, Spopl, Taf9b, Epyc, Ms4a7, Casp9, Mageb1, LOC101928991, Cdc42bpg, Brf2, Prom2, C2, Cpxm1, Fbxo36, G6pdx, Ints4, Caprin2, Shroom4, Zswim5, Fzd6, Gemin7, Slc23a3, Lztfl1,
Pip4p2, Lrrtm2, P2ry1, FAM90A1, Dydc2, Sfr1, Lrat, C1ql2, Col15a1, Agbl1, ZNF567, Krt81, Pdcl2, Pheta2, Sclt1, Grm6, Tsc22d3, Kif13a, Zan, Parp10, Stambpl1, SIAH1, Phospho2, Ces4a, Tmbim4,
Ctif, Itgb3bp, Tmem67, Dnmt3b, Iah1, Slc11a2, Slc5a9, Serpinf1, Odf4, Mul1, Aicda, Kcne4, Tstd2, Cyp2r1, Ly6g6d, Gnb3, Neurl2, C2ORF61, Plod1, Vav1, Fan1, Anxa4, Anxa5, Atp2c1, Akap12,
Ntn4, Tcf7l1, Gulp1, Pank2, CCT8L2, Lvrn, Fabp12, Cd151, Or51e1, Nus1, Sufu, Hus1, Colec11, Rbm27, Micall2, Lrrc10b, Mrps11, Tigd2, Fancc, Rassf8, Rad50, Lpo, Dtwd2, Tmem232, Ube2t,
Pmp22, Pptc7, Cib1, Pnma3, Scara5, REG1B, Rab20, Agtrap, Bsnd, Rnf8, Cmtm8, Frem2, Snx22, Nrip2, Selenbp1, Ing1, Or2ag1, P2rx6, Hepacam2, Cryba2, Tmem185b, Cfh, Ttf2, Ndufc1, Scrn2,
SERHL2, Mael, Itpkb, Magea10, Arhgap12, Dscc1, Ptgfr, Fam163a, Wfdc5, Lctl, SERPINB1, Papolb, Kyat1, Cldn22, Lingo4, Prpsap2, Tnfsf13b, Krtdap, Pwwp3a, Myo1a, ZNF251, Slc39a13, Kcnj8, Rttn, Ppy
